GO Molecular Function Annotations 2023
Organism: Homo sapiens
Source: Harmonizome
curated annotations of genes with molecular functions

vitamin D binding: CYP2R1, GBA1LP
  Interacting selectively and non-covalently with vitamin D, any of a group of related, fat-soluble compounds that are derived from delta-5,7 steroids and play a central role in calcium metabolism. Specific forms of vitamin D include calciferol (ergocalciferol; vitamin D2) and cholecalciferol (calciol; vitamin D3). (Gene Ontology, GO_0005499)
taurine:sodium symporter activity: SLC6A6
  Catalysis of the transfer of a solute or solutes from one side of a membrane to the other according to the reaction: taurine(out) + Na+(out) = taurine(in) + Na+(in). (Gene Ontology, GO_0005369)
inositol diphosphate pentakisphosphate diphosphatase activity: NUDT3
  Catalysis of the reaction: inositol diphosphate pentakisphosphate + H2O = inositol hexakisphosphate + phosphate. (Gene Ontology, GO_0052842)
ADP-ribosylglutamate hydrolase activity: MACROD1, MACROD2, OARD1
enterobactin binding: ALB, LCN2
gamma-glutamyl carboxylase activity: GGCX
  Catalysis of the reaction: peptidyl-glutamate + reduced vitamin K + CO2 + O2 = peptidyl-gamma-carboxyglutamate + vitamin K epoxide. (Gene Ontology, GO_0008488)
L-asparagine:sodium symporter activity: SLC38A7
NAD-dependent protein demyristoylase activity: SIRT2, SIRT6
cholesterol monooxygenase (side-chain-cleaving) activity: CYP11A1
  Catalysis of the reaction: cholesterol + reduced adrenal ferredoxin + O2 = pregnenolone + 4-methylpentanal + oxidized adrenal ferredoxin + H2O. (Gene Ontology, GO_0008386)
alpha-1,3-mannosylglycoprotein 2-beta-N-acetylglucosaminyltransferase activity: MGAT1
  Catalysis of the reaction: 3-(alpha-D-mannosyl)-beta-D-mannosyl-R + UDP-N-acetyl-alpha-D-glucosamine = 3-(2-[N-acetyl-beta-D-glucosaminyl]-alpha-D-mannosyl)-beta-D-mannosyl-R + H(+) + UDP. (Gene Ontology, GO_0003827)
microtubule lateral binding: MAPT
NADH pyrophosphatase activity: NUDT12, NUDT13, NUDT17, NUDT6
  Catalysis of the reaction: NADH + H2O = AMP + NMNH + 2 H+. (Gene Ontology, GO_0035529)
transaldolase activity: TALDO1
  Catalysis of the reaction: sedoheptulose 7-phosphate + D-glyceraldehyde 3-phosphate = D-erythrose 4-phosphate + D-fructose 6-phosphate. (Gene Ontology, GO_0004801)
interleukin-8 binding: A2M, CXCR1, CXCR2
  Interacting selectively and non-covalently with interleukin-8. (Gene Ontology, GO_0019959)
spermine synthase activity: SMS
  Catalysis of the reaction: S-adenosylmethioninamine + spermidine = 5'-methylthioadenosine + spermine. (Gene Ontology, GO_0016768)
somatostatin receptor activity: SSTR1, SSTR2, SSTR4, SSTR5
  Combining with somatostatin to initiate a change in cell activity. Somatostatin is a peptide hormone that regulates the endocrine system by signaling via G-protein coupled somatostatin receptors. Somatostatin has two active forms produced by proteolytic cleavage: a 14 amino acid peptide (SST-14) and a 28 amino acid peptide (SST-28). (Gene Ontology, GO_0004994)
interleukin-22 binding: IL22RA2
  Interacting selectively and non-covalently with interleukin-22. (Gene Ontology, GO_0042017)
glucuronyl-galactosyl-proteoglycan 4-alpha-N-acetylglucosaminyltransferase activity: EXTL2, EXTL3
  Catalysis of the reaction: UDP-N-acetyl-D-glucosamine + beta-D-glucuronosyl-(1->3)-beta-D-galactosyl-(1->3)-beta-D-galactosyl-(1->4)-beta-D-xylosyl-proteoglycan = UDP + alpha-N-acetyl-D-glucosaminyl-(1->4)-beta-D-glucuronosyl-(1->3)-beta-D-galactosyl-(1->3)-beta-D-galactosyl-(1->4)-beta-D-xylosyl-proteoglycan. (Gene Ontology, GO_0001888)
troponin T binding: TNNC1, TNNI2, TNNI3, TNNT1
  Interacting selectively and non-covalently with troponin T, the tropomyosin-binding subunit of the troponin complex. (Gene Ontology, GO_0031014)
phosphorylase kinase regulator activity: ELP3, ELP4, PRKAG2
  Modulation of the activity of the enzyme phosphorylase kinase. (Gene Ontology, GO_0008607)
arachidonate 5-lipoxygenase activity: ALOX5
  Catalysis of the reaction: arachidonate + O2 = (6E,8Z,11Z,14Z)-(5S)-5-hydroperoxycosa-6,8,11,14-tetraenoate. (Gene Ontology, GO_0004051)
alpha-N-acetylglucosaminidase activity: NAGLU
  Catalysis of the hydrolysis of terminal non-reducing N-acetyl-D-glucosamine residues in N-acetyl-alpha-D-glucosaminides. (Gene Ontology, GO_0004561)
V1A vasopressin receptor binding: AVP
  Interacting selectively and non-covalently with a V1A vasopressin receptor. (Gene Ontology, GO_0031894)
dolichyl-phosphate-glucose-glycolipid alpha-glucosyltransferase activity: ALG6, ALG8
L-glutamine aminotransferase activity: GFPT1, GFPT2
  Catalysis of the transfer of an amino group from L-glutamine to an acceptor, usually a 2-oxo acid. (Gene Ontology, GO_0070548)
beta-ureidopropionase activity: UPB1
  Catalysis of the reaction: N-carbamoyl-beta-alanine + H2O = beta-alanine + CO2 + NH3. (Gene Ontology, GO_0003837)
volume-sensitive chloride channel activity: CLCN3, TTYH1, TTYH2, TTYH3
  Catalysis of the transmembrane transfer of a chloride ion by a volume-sensitive channel. A volume-sensitive channel is a channel that responds to changes in the volume of a cell. (Gene Ontology, GO_0072320)
tRNA demethylase activity: ALKBH1, FTO
D5 dopamine receptor binding: GNA12, GNA13
  Interacting selectively and non-covalently with a D5 dopamine receptor. (Gene Ontology, GO_0031752)
beta-N-acetylglucosaminidase activity: OGA
  Catalysis of the hydrolysis of terminal non-reducing N-acetyl-D-glucosamine residues in N-acetyl-beta-D-glucosaminides. (Gene Ontology, GO_0016231)
